Organism: Homo sapiens
Source: Harmonizome dataset Pathway Commons Protein-Protein Interactions
Set type: interacting protein
Association: protein-protein associations from low-throughput or high-throughput protein-protein interaction data
Measurement: association by data aggregation

Genes (305):
SV2A, RPLP2, ATP2A2, CANX, LMAN1, ZNG1F, RAB7A, EEF2, SLC25A11, HACD3, YWHAE, SLC25A10, IMMT, COX6C, SLC25A5, MAD2L1, XRCC5, TMX1, NDUFA5, PABPC1, NDUFA13, ATP5MG, CEPT1, RPS27, RPL21,
NOMO3, HSD17B12, C3, MLLT11, RPL19, RPL23A, PPP2R1A, BZW1, UQCRC1, DNAJA2, DNAJC7, RPL35, PHB2, EEF1G, RANBP1, GNB3, VDAC1, PARP1, EIF4A1, GCN1, GID8, RUVBL1, TAGLN2, RANBP9, KPNA2,
SEC61B, ACOT8, ERLIN2, DNAJC11, HSPA6, RAB11A, STUB1, ECPAS, NDUFS7, TXN, ELOB, VAT1, SLC25A18, SDHA, XPO1, ABHD12, IRS4, TECR, RCN2, CSE1L, TFRC, BCAP31, RPL5, FANCI, SDF4,
SLC25A4, BAX, SYNJ2BP, PTRH2, NDUFAF3, TMEM205, COX4I1, RPL26, CDIPT, NUCLEOLIN, TMED2, C1QBP, CHCHD6, TRIM28, DNAJA1, DNAJA4, CLPB, SLC1A5, RPL3, ATP5F1A, SLC25A12, PCBP2, NUP205, SRSF2, UBE2C,
ATP5MK, RFT1, PCBP1, USP7, ATP5MF, PNKD, DHRS7B, HSP90AB1, ZMPSTE24, RAB21, RPS14, AURKB, STAT2, HNRNPM, YWHAB, CPT2, RPL23, FANCD2, CCT7, TMEM109, VDAC2, HSPBP1, NDUFS3, IMPDH2, CCDC47,
SSR1, EPHX1, RPSA, COXFA4, MLF2, MAIP1, CHP1, CYB5B, SLC25A13, ATP5PB, CALM1, POLR2H, IARS1, RPL29, HNRNPD, EPRS1, BSG, TNPO2, DPM1, DHRS7, NDUFA8, YBX1, ARL8A, ATP5PF, CCDC85C,
SMC4, GIGYF1, M6PR, PSMD2, PCYOX1, HADHA, SEC22B, EMD, RAB5C, STIP1, GTF3C5, RPL13, SERBP1, ESYT2, LETM1, MARS1, FAM186B, PSMD6, TNPO3, ATP5F1D, ALG1, ELOC, PPP6C, HM13, RAD23A,
TNS2, POLDIP2, VAPA, PGRMC1, RPL6, TIMM10, ST13, RPL36, UQCRC2, ATP5PD, YWHAZ, CCDC124, RBBP4, RPS6, EEF1B2, CLPP, CYB5R3, TOMM70, TUBB3, RPL22, TUBB, FKBP8, RAB14, HNRNPDL, ATP1A1,
TUBB4A, LRPPRC, AIFM1, GTF3C3, ATP5PO, CCT5, RPS3A, HSP90AA1, TOMM22, SLC25A1, PHB1, RAB6A, IRAK1, TARS2, TUBB6, CCT2, MMS19, KPNB1, OSBPL8, XPO5, SSR3, HNRNPK, RPN2, RPL15, SSR4,
SFXN1, ACTB, SRPRB, VAMP3, KRTCAP2, SLC25A3, UFL1, COX17, SPTLC1, MTA2, RUVBL2, UBC, TUBB4B, SLC3A2, NDUFAF4, LAMP1, PCNA, ATP1B3, SCAMP3, SACM1L, DAD1, PHGDH, RPL17, XPOT, RPS28,
SNRPF, CHCHD3, CREB3, ATXN2L, SLC37A4, CLPX, ARCN1, SKP1, TIMM23, RPL7, TIMM50, AFG3L2, AUP1, TMEM33, RPL12, PRKDC, NAP1L1, RPN1, TTC1, RPL27, TM9SF2, RAB10, ATXN10, PPP2CB, PPP2R5C,
SCO2, DHCR7, VIM, NIPSNAP1, FAM162A, PPP2R1B, RAB1B, BAG2, SLC16A1, EIF2S1, RPL8, TUBB2A, SLC25A6, CLTA, STOML2, STAT3, LYPLAL1, ATP5F1C, PGRMC2, ASPH, SEC61A1, TMED10, ALYREF, RPL4, RPLP1,
RPS4X, RPL18, LMAN2, COX5A, HADHB

Gene set: SYNGR1
synaptogyrin 1. This gene encodes an integral membrane protein associated with presynaptic vesicles in neuronal cells. The exact function of this protein is unclear, but studies of a similar murine protein suggest that it functions in synaptic plasticity without being required for synaptic transmission. The gene product belongs to the synaptogyrin gene family. Three alternatively spliced variants encoding three different isoforms have been identified. [provided by RefSeq, Jul 2008] (NCBI Entrez Gene Database, 9145)
Link: http://www.ncbi.nlm.nih.gov/gene/9145
